Organism: Dictyostelium discoideum
Source: Gene Ontology annotations
Aspect: molecular function
Evidence codes: IBA biological aspect of ancestor; IEA electronic annotation; ISS sequence or structural similarity

Genes annotated directly (1):
- glnS: enables, IEA; ISS; IBA

GO term: glutamine-tRNA ligase activity
Catalysis of the reaction: ATP + L-glutamine + tRNA(Gln) = AMP + diphosphate + L-glutaminyl-tRNA(Gln).
Identifier: GO:0004819
Synonyms: glutaminyl-tRNA synthetase activity
Parent terms: is a aminoacyl-tRNA ligase activity
